Organism: Mus musculus (genes given as human orthologs)
Source: Harmonizome dataset JASPAR Predicted Mouse Transcription Factor Targets 2025
Set type: transcription factor
Association: target gene-transcription factor associations predicted using known transcription factor binding site motifs
Measurement: association by computational motif search

Genes (807):
SYCP3, KRTAP4-3, KRTAP4-5, KRTAP4-1, KRTAP5-2, VN1R5, KRTAP10-11, FBXW12, PRAMEF7, ZNF34, KRTAP5-11, GBP6, KRTAP4-12, CWC22, KRTAP13-3, PRL, GSDMC, APOL3, KRTAP29-1, SERPINA3, OR2T5, SSX4B, MSANTD5, IFT70B, KRT33A,
SPOP, SERPINB1, FAM9B, MRGPRX1, DEFA6, SEMG2, OAS1, LY6S, OR5P2, CD300LF, LILRB5, CTAG1B, KLK1, LEFTY1, CDC5L, NNT, KRTAP16-1, NLRP4, GSTP1, PYCR1, DDX59-AS1, CYP3A5, S100A2, UNC93A, GLYCTK,
CCL21, DSG1, CD209, OR8K3, TNIP2, ZNF845, RAMP2, ZNF483, CYP4F2, ZNF429, PVALB, SERPINB6, RTL8C, IFNL2, OR4E1, SCT, IL1R2, SPG11, IL17F, CRTAC1, ZNF775, OVOL3, OR5AN1, RDH16, CLEC2D,
SSC5D, LRRC55, HDAC11, OR5H15, FSCB, GSTM1, KRT6C, CYP4F8, FBLIM1, H2BC13, IDI2, H2AL3, TBCC, TPD52L2, OR2H1, SLC22A2, ZNF233, KRTAP1-4, GREP1, CDPF1, PARP12, ADAMTSL2, ANGPTL2, RBMY1D, POU3F1,
PLPP7, CLDN34, NKPD1, ALPP, DLL3, CBFA2T3, PRSS2, FUT1, ESCO1, CDC25B, FOXP3, MAPRE2, TBX4, TPGS1, SYTL1, ASB18, PTCRA, ARL6IP5, AGTR1, SPOCK2, UNC13C, ENG, HRC, EME2, EXOC3L1,
OR7E24, DEGS1, C4A, OR4C45, FGF22, MS4A6A, ZNF319, RUFY1, MST1R, TSC22D4, KRTAP24-1, SLC19A1, KCNG4, MPRIP, HCAR1, DCAF12L2, G0S2, SLC25A15, PYCARD, CABP4, RSPH6A, ZBTB12, OR6B3, NAP1L5, TIMP4,
EYA2, GDF11, IFIT3, RAET1E, SH2D3C, AK1, ADAMTS4, SYNC, FUNDC2, ANXA9, ERICH4, TMTC4, KANK4, HAMP, POLL, TAS1R1, GET3, CADPS2, PRPSAP1, RAPGEF3, ZNF354B, CARHSP1, KCNE3, ATP1A2, EDARADD,
GYS2, PDZRN3, WHRN, FAM110A, ALYREF, BHMT, KCNA5, PABPN1L, PNLIPRP1, PCNX4, NUMBL, C1R, SLF2, GNE, PTH1R, NCCRP1, ASDURF, CD200R1, PLXNB3, KRT79, RNASEH2A, MRPS34, SKIL, YWHAZ, LRRC25,
STEAP4, SGK3, NT5C2, ATP4A, LFNG, DPCD, FGFR3, GJC2, BICC1, PDZD2, LRRC14B, FBP1, CALHM1, DCAF5, CYP4F12, RNF185, RNF166, TMEM214, TTPAL, C2CD4C, FAM236B, CDC34, SLC10A4, OR5D14, SLC5A11,
KLHDC7A, PGLS, MYADML2, GPR135, NR4A3, DNER, DIRAS1, MED14, BMF, NPY5R, FBXL2, PDIA2, DOCK6, MFAP3, SARDH, PPP3R2, NEXN, RFESD, ARHGEF7, SEPSECS, HAUS5, SLC39A8, ADAMTS2, BIRC5, GPR20,
COLEC11, GPR21, NPRL2, RNF212, ABHD16B, WT1, GJB3, ZNF469, FILIP1L, PTGES3L, DDR1, TNNI3, TNNI1, PRODH2, SLC22A13, CCL8, OR2AG2, TM4SF1, TRPC4, OR10A3, TNNT2, SH2D6, PTAFR, KRT24, DMAP1,
FREM1, EHHADH, HES3, TMTC1, SCO2, PLIN4, EGFL7, SPSB4, ASB10, CHAC1, MUSK, BSND, ACTG2, IDH2, GLYR1, RPLP1, GALNT18, GCDH, CACNA1E, NPSR1, CCRL2, NXPH3, NOL6, MANSC4, NANOS1,
CHGA, NANOS3, MRM1, NPPC, SAPCD1, OTUD3, HEYL, STMN4, GOT2, TMIGD1, MOSPD1, STX11, KRT80, CXCL13, MYH3, MYH9, YPEL5, TUBGCP5, NTS, LTB4R2, VPS16, CAPN3, CCER2, CNNM2, TBC1D30,
SLC2A7, MAGI3, KAT6A, DYNLRB2, F8, TBC1D8, PICALM, STAC3, VPS33B, GPR37L1, CMKLR1, HSP90AA1, OR52R1, TRIM39, ACSL4, VDAC2, PES1, RDH5, SFT2D3, DOK5, PCMTD1, SLC60A1, SHOC1, GARIN3, GARIN2,
NDUFAF8, SMIM29, HJV, LARGE1, CCN6, MYMK, SPDYE21, CALHM4, TMEM278, FERRY3, TMT1A, NHERF4, H2BC4, PRRT1B, SMIM44, H4C15, NSG2, LHFPL6, RUSF1, PSPN, CD2AP, TMOD3, STAT3, FAM13A, FAM13C,
TGIF1, PNMA8B, MISP3, CCDC9B, DEPP1, BUB1B-PAK6, SMIM40, LOC107987479, TEPSIN, MINDY4, SGO2, DIPK1B, TNFRSF11B, TELO2, PTPRM, GGT5, TMEM98, SAXO1, CCIN, SECTM1, ACOT1, E2F1, IFT27, EIF4A3, CACNA1G,
GUSB, DMTF1, TRIM62, TRIM61, TRIM60, ZBTB18, PANX1, TMIE, ATP13A3, OR2A1, XPNPEP2, SIX5, LDHD, IFNA7, ENPP5, MALL, KLRC1, SRMS, KHDRBS1, LHCGR, ZNF580, SULT4A1, PITPNM1, FPR2, FAM3D,
ANGPT4, KLHL34, GPR6, TSSK3, SCAND1, HNF1A, TCF20, STK25, RASAL3, GNPDA1, CREB3L3, LZTS1, PRRT4, PLCB3, GSN, POLD1, TACR1, TNPO1, DPY19L3, THSD7A, MOCOS, MUC3B, HID1, SOCS5, GTSF1,
SLAMF9, SCIMP, AMHR2, PSAPL1, OST4, BBS4, THPO, GCAT, ISOC2, TNFRSF1B, CATSPER1, TMEM233, CTU2, SPRTN, DRAXIN, PLEKHA1, IL5, TMEM200A, S1PR3, OR2A14, VAT1, ERVFRD-1, STK4, MAP3K10, TMEM204,
SCRN1, HAVCR1, PINK1, YRDC, NIPAL4, EEA1, SCN11A, SLC6A17, OR2AK2, PRKD2, MCAT, RNASE13, BRWD1, ZNF623, KLHL40, INHA, SPO11, SPATA3, TMED3, NPHS1, CT45A10, MUC16, SERPINA9, PLEKHN1, CUZD1,
KCNN1, SNED1, KISS1, WWC2, APBB2, SH2D4B, PRAF2, CDH12, ARPC5L, USB1, CLEC4M, ACADSB, ALDH3B2, LOC102724652, RARB, PKD1, DPT, SMAD3, RNF112, KCNA6, ACSF3, ZBP1, CTNNA2, CDCA8, CUEDC1,
MRGPRE, AKR1B10, EFHC2, GALK1, SRRM2, SRRM3, AVPI1, GAB2, ZNF2, HDAC9, TUBB, DHRS4L2, ANKRD66, CNKSR2, MTFR1, ELOF1, METRN, NRK, VPS51, TIGD3, TADA2B, AP3M1, EFCAB8, IL22, OR8B12,
AAMDC, KNCN, NAALADL1, NUDT16, LAPTM4B, FAM163B, PCDH10, LHX4, SLC25A32, PPFIA4, TFAP4, SERPINB9, REG1A, PLA2G2F, KRT36, KRT34, HMGB3, SIPA1, SOS1, CD27, MRPS5, CDK2AP1, LYPD8, CALCOCO1, CYTH4,
NLE1, KRT35, KRT32, TESC, RAB33A, MACROD1, LMBR1L, PTPMT1, GCNT7, EIF4E1B, DMRTB1, GSDMA, TMEM255A, FBXO17, ARHGAP44, FAM151A, PCSK2, NDEL1, ZCCHC24, PPCDC, NKAIN1, NKAIN3, ERGIC2, NCOA1, MRI1,
COPS6, CHRNA1, FAM111A, LRRC17, SAMD7, PEX5L, HERC6, ARHGEF37, FDFT1, FAM135B, ZCCHC12, P2RX6, SIAH2, PLLP, KIAA1217, OBSL1, TTC13, FBXL22, SPEF1, ABCB6, TAAR8, PTHLH, EPOR, SIGLEC15, NRCAM,
CTSD, SLC6A20, UBXN10, IDI1, TPPP3, AMT, HNRNPL, LY96, PIDD1, CPA1, ZC3H12D, ZGLP1, RBM20, RBM24, ERH, SPACA4, TLDC2, NPS, TXNDC16, MIXL1, FGF7, CD180, BTBD17, ST8SIA2, EXOC8,
CENPE, MPP2, RXRA, SPTSSB, ARHGEF28, NWD1, SLC2A10, BSPRY, ANG, DZIP1, ELMOD2, VKORC1, TET3, MNX1, CIRBP, DBNDD1, XPO4, PGM2L1, NXN, P3H2, PITX3, KAT2A, SNAI3, SNAI2, DHRS7,
VASH2, RASGRF2, CEBPD, ADAMTS12, SEC16B, SNX12, IKZF5, B3GALT4, OR4C15, SPNS2, KIAA2012, SMIM5, FERMT1, FAM229A, MX1, NDUFV2, TMEM216, SHISA2, PPWD1, BUB1B, ATF3, RPL35, NALCN, LRRC10B, TPMT,
TPM2, DRG2, NUDT19, RUVBL2, ADH7, DR1, EVI5, DENND6A, CLEC14A, TUBG2, CPLX1, ITGB1BP2, KLHDC8B, KRT76, COPZ1, ZNF692, S100A8, ATMIN, SIRAL1, SLC44A5, SLC44A4, GPRIN1, ATG4A, RPUSD4, ACKR1,
IER5L, AIDA, PIP4K2A, SLFN12L, LIN28A, PDCD4, NAV2, HSPB7, RABL3, KANK2, PSMB11, TULP2, SLC24A4, AK3, AK8, SLC27A3, ANKRD37, ABHD3, OR4B1, ZMYND10, CTNS, NPPA, TMEM101, TMEM109, EBF2,
MATN1, GAL3ST3, FNDC8, CCL28, KRT5, TFAP2C, CEACAM16, CNBD2, CLK3, KCNC2, SPAG11A, ZP4, SLC25A52, DPEP3, KCNK4, UFM1, CRELD1, NATD1, PPP1R12B, SBK1, PYGM, CBR1, MMEL1, ADAM20, PPP1R3F,
KCNK16, CAMK2N2, OR14A2, AOC1, MYOZ1, SLC35E4, DCAF13, GNB3, EGLN3, GATM, TGM5, FAM114A2, NCKAP5, RNF222, KCTD11, USP32, FUT4, ARMCX1, SMG9, SLITRK6, CMPK1, GLT6D1, OR56B1, SLC34A3, PRKAR1A,
REEP5, CACNA2D4, ASAH1, CLCA2, TNFRSF10D, CLPSL2, MGAT5B

Gene list: Twist2
twist family bHLH transcription factor 2. The protein encoded by this gene is a basic helix-loop-helix type transcription factor and shares similarity with Twist. This protein may inhibit osteoblast maturation and maintain cells in a preosteoblast phenotype during osteoblast development. This gene may be upregulated in certain cancers. Mutations in this gene cause focal facial dermal dysplasia 3, Setleis type. Two transcript variants encoding the same protein have been found. [provided by RefSeq, Apr 2014] (NCBI Entrez Gene Database, 117581)
Link: https://ncbi.nlm.nih.gov/gene/13345
